Organism: Dictyostelium discoideum
Source: Gene Ontology annotations
Aspect: biological process
Evidence codes: IBA biological aspect of ancestor

Genes annotated directly (2):
- idhC: involved in, IBA
- idhM: involved in, IBA

Further genes annotated to more specific terms (14):
g6pd-1 gnd pgl DDB_G0272224 DDB_G0269046 rpe tkt-1 rpiA DDB_G0292442 tal DDB_G0285539 tkt-2 g6pd-2 DDB_G0272048

GO term: NADP+ metabolic process
The chemical reactions and pathways involving nicotinamide adenine dinucleotide phosphate (NADP+), a coenzyme that interconverts with its reduced form, NADPH, in many redox and biosynthetic reactions.
Identifier: GO:0006739
Synonyms: NADP (oxidized) metabolic process; NADP (oxidized) metabolism; NADP (reduced) metabolic process; NADP (reduced) metabolism; NADP metabolic process; NADP metabolism
Parent terms: is a purine nucleotide metabolic process; is a nicotinamide nucleotide metabolic process
Child terms with annotated genes: NADPH regeneration (10); NADP+ biosynthetic process (2); NADP+ catabolic process (2)
